Organism: Homo sapiens
Source: ChEA3 tissue library, lung
Content: genes co-expressed with the factor in samples of this tissue

Co-expressed genes (300):
RP11-475E11.9 AC004987.10 KLF2P3 MAT2A KRTAP21-3 TMPOP1 OR10AE3P RP11-49P4.7 CTC-512J12.6 TROAP RP11-109L13.5 RP11-613H2.3 FEV CTD-2139B15.1 PTCD3 SEMA4D RPS6KB2 ADGRF3 AC006538.4 KHDC4 DDX12P GARIN5A TAF13 VAX2 AC145212.1
AURKB RP11-96L14.8 NPTX2 DAP3 RP11-474G23.1 PITX3 RP11-77K12.1 CALR3 RRP7BP H2BC13 RP11-140C5.3 MMP17 RP1-313L4.4 ABCC11 GPHN WDR70 KCNC3 H4C16 CDCA8 SRSF2 H2AC10P PMS2P1 AC006486.9 BOLA2P1 CTB-60B18.22
RCC1 HOXD9 PEX14 OR8B9P CTPS1 HOXD11 ITFG2 ANKRD63 SRSF10 CDCA3 AF131216.1 TFPI2 RBM15 TEKT4P2 AJM1 RP11-33B1.1 RP11-977G19.10 CHTF18 H2BC7 EXOSC3 NOP2 ZNRF2P3 OR8B10P SULT4A1 RP11-20I23.3
ATXN7L2 RP11-775E10.1 RP5-862P8.3 KCNQ2 CCDC137 CCDC142 GBX2 H4C3 MTND4LP3 AC104532.2 PHOSPHO2 RPS21 MECR DLX2 RTEL1 PMS2P4 RBM14-RBM4 KIF4B TCHH UNCX SOX3 PUS7 KCTD13 H3C8 UFSP1
WDR4 ACAD9 PTMAP6 ST7L C12orf57 AC005307.3 LNP1 DHX37 HJURP CCR10 RAD1 SACK1D NOP58 AC138647.1 HAPLN2 LRPPRC RAD54L DDN CROCCP2 DBF4B XXBAC-BPG246D15.9 NOM1 C1orf122 HNRNPA2B1 RP11-1021N1.1
AUNIP C19orf81 H2BC15 MAP3K14 PRPF38B CTB-14A14.2 BRME1 DDX27 NUP43 DAMA-236L13.20 DISP3 RMND1 ARMH4 TXNL4A FAM86GP AC110620.1 H2AC3P PDSS1 DNAAF19 SDHAF4 RP11-209A2.1 RAD51AP1 DNAJC11 H1-0 RIPPLY2
PPAT HCG4P5 FHL2 AC004866.3 PMF1-BGLAP VSIG8 FANCA CTD-2583A14.10 SPC24 ISCA1P2 ADCK5 TIGAR CKS1B INO80B ANAPC7 DCAF13P2 CT62 EZH2 SYCP2L EMG1 ZNF775 AC141586.5 AC018712.2 SPMAP2L UBE2S
METTL1 PUS1 ZNF696 STX16 ANGPTL6 FAM117A CDCA2 POLR2A RRM2 ISYNA1 RP1-169K13.3 UNC93B4 RP11-196G11.1 RP11-22B23.1 H2BC26 CDC6 RFC5 H2AC11 IFT80 GDF9 SMG5 RP11-374I15.1 CLSPN GJB7 CAMKMT
GAPDH ACTR3B MAGOHB NPY TRAIP ZNF786 USP39 PSMD1 NFATC2IP PPIA RNF121 KLF14 SUV39H2 H1-10 RFC3 PPAN CLNS1A OR8R1P TGIF1 NPHP3-ACAD11 TRAPPC14 RARRES2P11 ZCCHC13 RHEBL1 CEP85
PAX3 NDUFC2-KCTD14 ADRA2C H4C8 HMGN1P37 RP11-989E6.1 LTO1 FAM43B OTP RP1-34B20.21 FBXO47 H4C5 NANOGNBP3 TMEM217 TFAP2A RINT1 HYLS1 RP11-262H14.5 FBF1 C5orf34 POLR1E RP11-753E22.3 POLR1C MORN1 PHF20
ID3 RP5-874C20.8 UBE2C POLR2D FAM86HP TMEM179 C2CD4C FAHD2A DLGAP3 RP11-849H4.2 FLAD1 NAGS RP11-446E24.4 ABCB8 ZNF852 DLL3 FIGNL2 ISG20L2 RRP9 KIFC1 WRAP53 GOSR2 KCNK15 SNRPG SINHCAF
CIP2A TFAP2C PCDH8 KIF5A DNAJA1 RP11-53M11.5 MNAT1 CSNK1A1P3 KPTN MSH5 PPOX SPAG4 H2BC4 RBM39 CRH NOS2P1 RP11-588D3.1 PSMC3IP FAM216A MRPS30 TRMT11 CTD-3105H18.16 POLR2L RNGTT UBE2T

Transcription factor: HES3 (hes family bHLH transcription factor 3)
